GO term: transcription elongation by RNA polymerase II
Species: Schizosaccharomyces pombe
Database: Gene Ontology annotations
Description: The extension of an RNA molecule after transcription pausing and promoter clearance at an RNA polymerase II promoter by the addition of ribonucleotides catalyzed by RNA polymerase II.
Identifier: GO:0006368
Synonyms: RNA elongation from Pol II promoter; transcription elongation by RNA polymerase II promoter; transcription elongation from RNA polymerase II promoter
Parent terms: is a DNA-templated transcription elongation; part of transcription by RNA polymerase II
Child terms with annotated genes: maintenance of transcriptional fidelity during transcription elongation by RNA polymerase II (1); transcription elongation-coupled chromatin remodeling (18)
Aspect: biological process
Evidence codes: EXP inferred from experiment; IBA biological aspect of ancestor; IC inferred by curator; IDA direct assay; IEA electronic annotation; IGI genetic interaction; IMP mutant phenotype; ISO sequence orthology; ISS sequence or structural similarity; NAS non-traceable author statement; TAS traceable author statement

Genes annotated directly (31):
- rpb4 (DNA-directed RNA polymerase II subunit Rpb4): involved in, NAS PMID:19458260
- rpb7 (DNA-directed RNA polymerase II subunit Rpb7): involved in, NAS PMID:19458260
- prf1 (RNA polymerase II-associated Paf1 complex protein): involved in, NAS PMID:25972440; ISO
- rpb5 (DNA-directed RNA polymerase subunit Rpb5): involved in, NAS PMID:19458260
- spt4 (DSIF transcription elongation factor complex subunit Spt4): involved in, IGI with SGD:S000003295 PMID:19460865; NAS PMID:19460865; IBA
- leo1 (RNA polymerase II-associated Paf1 complex protein Leo1): involved in, NAS PMID:25972440; IEA; IBA
- tpr1 (RNA polymerase II-associated Paf1 complex subunit Tpr1): involved in, NAS PMID:25972440; ISS; IBA
- rsc7 (RSC complex subunit Rsc7): involved in, ISO
- cdc73 (Cdc73 family RNA polymerase II accessory factor): involved in, NAS PMID:25972440; IEA
- spt6 (transcription elongation factor Spt6): involved in, IBA
- rpb3 (DNA-directed RNA polymerase II core subunit Rpb3): involved in, NAS PMID:19458260
- rpb11 (DNA-directed RNA polymerase II core subunit Rpb11): involved in, NAS PMID:19458260
- tfs1 (transcription elongation factor Tfs1): involved in, IEA; ISO; IBA
- rpb2 (DNA-directed RNA polymerase II subunit Rpb2): involved in, NAS PMID:19458260
- rpc10 (DNA-directed RNA polymerase subunit Rpc10): involved in, NAS PMID:19458260
- rpb9 (DNA-directed RNA polymerase II core subunit Rpb9): involved in, NAS PMID:19458260
- sus1 (SAGA complex deubiquitinating submodule subunit, TREX complex subunit Sus1): involved in, IEA
- cdk9 (P-TEFb-associated cyclin-dependent protein kinase Cdk9): involved in, IBA
- rpb8 (DNA-directed RNA polymerase subunit Rpb8): involved in, NAS PMID:19458260
- rpb6 (DNA-directed RNA polymerase subunit Rpb6): involved in, NAS PMID:19458260
- eaf1 (RNA polymerase II transcription elongation factor Eaf1): involved in, IDA PMID:17150956; EXP (happens during DNA damage response) PMID:29032152; IMP PMID:30102332; IEA; 1 more
- pof4 (putative elongin-A Pof4): involved in, IC; IEA
- rpb10 (DNA-directed RNA polymerase subunit Rpb10): involved in, NAS PMID:19458260
- rpb1 (DNA-directed RNA polymerase II subunit Rpb1): involved in, TAS PMID:19328067; NAS PMID:19458260; IEA
- SPOM_SPAC1B3.02C (Elf1 family transcription elongation factor): involved in, ISO; IBA
- pci2 (TREX/TREX2 complex subunit Pci2): involved in, IBA
- spt5 (DSIF transcription elongation factor complex subunit Spt5): involved in, NAS PMID:19460865; IMP PMID:28366642; IBA
- ebp1 (protein Ebp1): involved in, IMP PMID:30102332
- ell1 (RNA polymerase II transcription elongation factor Ell1): involved in, IDA PMID:17150956; IMP PMID:17150956; IMP PMID:30102332
- paf1 (RNA polymerase II-associated Paf1 complex protein): involved in, NAS PMID:25972440; IEA; ISO
- elc1 (elongin C): involved in, IC

Complexes and other annotated entities (3):
- DNA-directed RNA polymerase II complex: involved in, NAS PMID:19458260
- PAF1 complex: involved in, NAS PMID:25972440
- SPT4-SPT5 transcription elongation factor complex: involved in, NAS PMID:19460865

Further genes annotated to more specific terms (16):
- spt2 (histone H3-H4 chaperone Spt2)
- rtt106 (histone H3.3 H4 heterotetramer chaperone Rtt106)
- abo1 (ATPase histone chaperone Abo1)
- shf1 (histone H2B-K119 ubiquitin ligase complex (HULC) subunit Shf1)
- set2 (histone lysine H3-K36 methyltransferase Set2)
- hip1 (histone chaperone Hip1)
- fft3 (protein Fft3)
- hrp1 (CENP-A chaperone, CHD family Hrp1)
- brl2 (histone H2B-K119 ubiquitin ligase complex (HULC) subunit, ubiquitin-protein ligase E3 Brl2)
- slm9 (histone H3.3-H4 chaperone, HIR complex WD repeat subunit Hip2)
- brl1 (histone H2B-K119 ubiquitin ligase complex (HULC) subunit, ubiquitin-protein ligase E3 Brl1)
- hip3 (histone chaperone Hip3)
- nap1 (histone H2A-H2B chaperone Nap1)
- pob3 (histone H2A-H2B chaperone, FACT complex subunit Pob3)
- spt16 (histone H2A-H2B chaperone, FACT complex subunit Spt16)
- rhp6 (ubiquitin-conjugating enzyme E2 2)
